# Arterial tortuosity syndrome

Organism: Homo sapiens
Source: Orphanet rare diseases and associated genes

A rare autosomal recessive connective tissue disorder characterized by tortuosity and elongation of the large and medium-sized arteries and a propensity towards aneurysm formation, vascular dissection, and stenosis of the pulmonary arteries.

Associated genes (1):
- SLC2A10 (solute carrier family 2 member 10): disease-causing germline mutation(s) (loss of function), PMID:16550171 PMID:17935213 PMID:20547159

Identifier: ORPHA:3342
Parent terms: is a Cutis laxa; is a Rare disease with thoracic aortic aneurysm and aortic dissection
